Organism: Sus scrofa
Source: Gene Ontology annotations
Aspect: molecular function
Evidence codes: IBA biological aspect of ancestor; IEA electronic annotation

Genes annotated directly (3):
- EIF2AK1: enables, IBA; IEA
- EIF2AK3: enables, IBA; IEA
- EIF2AK4: enables, IEA; IBA

GO term: eukaryotic translation initiation factor 2alpha kinase activity
Catalysis of the reaction: ATP + [eukaryotic translation initiation factor 2 alpha subunit] = ADP + [eukaryotic translation initiation factor 2 alpha subunit] phosphate.
Identifier: GO:0004694
Parent terms: is a protein serine/threonine kinase activity
